Organism: Mus musculus
Source: miEAA, TransmiR Transcription factors precursor

microRNAs (473):
mmu-let-7e, mmu-let-7f-2, mmu-let-7g, mmu-let-7i, mmu-mir-101b, mmu-mir-101c, mmu-mir-103-1, mmu-mir-103-2, mmu-mir-106b, mmu-mir-107, mmu-mir-1192, mmu-mir-1198, mmu-mir-1199, mmu-mir-12180, mmu-mir-12185, mmu-mir-12186, mmu-mir-12187, mmu-mir-12188, mmu-mir-12191, mmu-mir-12192, mmu-mir-12193, mmu-mir-12194, mmu-mir-12196, mmu-mir-12197, mmu-mir-12198,
mmu-mir-12201, mmu-mir-12202, mmu-mir-1249, mmu-mir-125a, mmu-mir-1271, mmu-mir-128-1, mmu-mir-1291, mmu-mir-1306, mmu-mir-130a, mmu-mir-130b, mmu-mir-130c, mmu-mir-132, mmu-mir-140, mmu-mir-142a, mmu-mir-143, mmu-mir-145a, mmu-mir-146b, mmu-mir-148b, mmu-mir-149, mmu-mir-151, mmu-mir-15b, mmu-mir-16-2, mmu-mir-17, mmu-mir-181a-1, mmu-mir-181b-1,
mmu-mir-1839, mmu-mir-1843b, mmu-mir-185, mmu-mir-186, mmu-mir-1892, mmu-mir-1893, mmu-mir-1894, mmu-mir-1898, mmu-mir-18a, mmu-mir-1904, mmu-mir-191, mmu-mir-1929, mmu-mir-1930, mmu-mir-1931, mmu-mir-1932, mmu-mir-1933, mmu-mir-1934, mmu-mir-1938, mmu-mir-1943, mmu-mir-1945, mmu-mir-1946b, mmu-mir-1947, mmu-mir-1948, mmu-mir-1950, mmu-mir-1951,
mmu-mir-1956, mmu-mir-1958, mmu-mir-1960, mmu-mir-1964, mmu-mir-1967, mmu-mir-196a-1, mmu-mir-1970b, mmu-mir-1970c, mmu-mir-1981, mmu-mir-1982, mmu-mir-199a-1, mmu-mir-199a-2, mmu-mir-199b, mmu-mir-19a, mmu-mir-19b-1, mmu-mir-1b, mmu-mir-207, mmu-mir-20a, mmu-mir-210, mmu-mir-212, mmu-mir-214, mmu-mir-219a-1, mmu-mir-219c, mmu-mir-21a, mmu-mir-22,
mmu-mir-23a, mmu-mir-23b, mmu-mir-24-1, mmu-mir-24-2, mmu-mir-25, mmu-mir-26a-1, mmu-mir-26a-2, mmu-mir-26b, mmu-mir-27a, mmu-mir-27b, mmu-mir-2861, mmu-mir-28a, mmu-mir-28c, mmu-mir-301a, mmu-mir-301b, mmu-mir-3057, mmu-mir-3061, mmu-mir-3062, mmu-mir-3064, mmu-mir-3066, mmu-mir-3068, mmu-mir-3069, mmu-mir-3074-2, mmu-mir-3075, mmu-mir-3076,
mmu-mir-3077, mmu-mir-3082, mmu-mir-3083b, mmu-mir-3084-1, mmu-mir-3084-2, mmu-mir-3086, mmu-mir-3088, mmu-mir-3089, mmu-mir-3091, mmu-mir-3092, mmu-mir-3094, mmu-mir-3098, mmu-mir-30a, mmu-mir-30c-1, mmu-mir-30d, mmu-mir-30e, mmu-mir-31, mmu-mir-3101, mmu-mir-3102, mmu-mir-3103, mmu-mir-3112, mmu-mir-3113, mmu-mir-3154, mmu-mir-32, mmu-mir-320,
mmu-mir-324, mmu-mir-326, mmu-mir-33, mmu-mir-330, mmu-mir-331, mmu-mir-338, mmu-mir-339, mmu-mir-343, mmu-mir-345, mmu-mir-3473a, mmu-mir-3473d, mmu-mir-3473e, mmu-mir-3473g, mmu-mir-3474, mmu-mir-3535, mmu-mir-3569, mmu-mir-3572, mmu-mir-361, mmu-mir-3618, mmu-mir-3620, mmu-mir-3960, mmu-mir-3971, mmu-mir-423, mmu-mir-425, mmu-mir-449a,
mmu-mir-449b, mmu-mir-449c, mmu-mir-484, mmu-mir-491, mmu-mir-497b, mmu-mir-505, mmu-mir-5100, mmu-mir-5101, mmu-mir-5103, mmu-mir-5104b, mmu-mir-5107, mmu-mir-5110, mmu-mir-5113, mmu-mir-5114, mmu-mir-5116, mmu-mir-5121, mmu-mir-5122, mmu-mir-5123, mmu-mir-5125, mmu-mir-5130, mmu-mir-5131, mmu-mir-5132, mmu-mir-5133, mmu-mir-5134, mmu-mir-5135,
mmu-mir-5136, mmu-mir-546, mmu-mir-5615-1, mmu-mir-5616, mmu-mir-5617, mmu-mir-5618, mmu-mir-5619, mmu-mir-5620, mmu-mir-5621, mmu-mir-5622, mmu-mir-5623, mmu-mir-5627, mmu-mir-5710, mmu-mir-574, mmu-mir-598, mmu-mir-6236, mmu-mir-6345, mmu-mir-6352, mmu-mir-6359, mmu-mir-6371, mmu-mir-6374, mmu-mir-6376, mmu-mir-6392, mmu-mir-6399, mmu-mir-6400,
mmu-mir-6402, mmu-mir-6403, mmu-mir-6407, mmu-mir-6409, mmu-mir-6410, mmu-mir-6418, mmu-mir-6516, mmu-mir-6539, mmu-mir-6541, mmu-mir-664, mmu-mir-669n, mmu-mir-670, mmu-mir-671, mmu-mir-6769b, mmu-mir-677, mmu-mir-678, mmu-mir-686, mmu-mir-687, mmu-mir-688, mmu-mir-6896, mmu-mir-6897, mmu-mir-6898, mmu-mir-6899, mmu-mir-6900, mmu-mir-6902,
mmu-mir-6904, mmu-mir-6905, mmu-mir-6907, mmu-mir-6908, mmu-mir-6909, mmu-mir-6910, mmu-mir-6911, mmu-mir-6912, mmu-mir-6913, mmu-mir-6914, mmu-mir-6915, mmu-mir-6916, mmu-mir-692-1, mmu-mir-6921, mmu-mir-6922, mmu-mir-6923, mmu-mir-6925, mmu-mir-6926, mmu-mir-6928, mmu-mir-6929, mmu-mir-693, mmu-mir-6930, mmu-mir-6931, mmu-mir-6932, mmu-mir-6935,
mmu-mir-6936, mmu-mir-6937, mmu-mir-6942, mmu-mir-6943, mmu-mir-6944, mmu-mir-6945, mmu-mir-6946, mmu-mir-6947, mmu-mir-6948, mmu-mir-695, mmu-mir-6950, mmu-mir-6951, mmu-mir-6952, mmu-mir-6953, mmu-mir-6954, mmu-mir-6955, mmu-mir-6956, mmu-mir-6957, mmu-mir-6958, mmu-mir-6959, mmu-mir-6960, mmu-mir-6962, mmu-mir-6963, mmu-mir-6964, mmu-mir-6965,
mmu-mir-6966, mmu-mir-6967-1, mmu-mir-6967-2, mmu-mir-6968, mmu-mir-697, mmu-mir-6970, mmu-mir-6971, mmu-mir-6975, mmu-mir-6976, mmu-mir-6977, mmu-mir-6979, mmu-mir-698, mmu-mir-6984, mmu-mir-6985, mmu-mir-6986, mmu-mir-6987, mmu-mir-6988, mmu-mir-6990, mmu-mir-6992, mmu-mir-6993, mmu-mir-6994, mmu-mir-6997, mmu-mir-6998, mmu-mir-6999, mmu-mir-700,
mmu-mir-7000, mmu-mir-7001, mmu-mir-7002, mmu-mir-7003, mmu-mir-7008, mmu-mir-7009, mmu-mir-7012, mmu-mir-7017, mmu-mir-702, mmu-mir-7020, mmu-mir-7021, mmu-mir-7022, mmu-mir-7023, mmu-mir-7024, mmu-mir-7026, mmu-mir-7027, mmu-mir-7028, mmu-mir-7029, mmu-mir-7032, mmu-mir-7033, mmu-mir-7034, mmu-mir-7035, mmu-mir-7036a, mmu-mir-7036b, mmu-mir-7037,
mmu-mir-7038, mmu-mir-7039, mmu-mir-704, mmu-mir-7040, mmu-mir-7041, mmu-mir-7042, mmu-mir-7046, mmu-mir-7047, mmu-mir-7048, mmu-mir-7049, mmu-mir-705, mmu-mir-7050, mmu-mir-7051, mmu-mir-7052, mmu-mir-7053, mmu-mir-7054, mmu-mir-7055, mmu-mir-7059, mmu-mir-706, mmu-mir-7061, mmu-mir-7064, mmu-mir-7065, mmu-mir-7067, mmu-mir-7068, mmu-mir-7069,
mmu-mir-707, mmu-mir-7070, mmu-mir-7071, mmu-mir-7073, mmu-mir-7074, mmu-mir-7075, mmu-mir-7077, mmu-mir-7078, mmu-mir-7079, mmu-mir-7080, mmu-mir-7081, mmu-mir-7082, mmu-mir-7083, mmu-mir-7084, mmu-mir-7085, mmu-mir-7086, mmu-mir-7087, mmu-mir-7088, mmu-mir-7089, mmu-mir-709, mmu-mir-7090, mmu-mir-7091, mmu-mir-7092, mmu-mir-7093, mmu-mir-7115,
mmu-mir-7116, mmu-mir-7118, mmu-mir-7119, mmu-mir-713, mmu-mir-718, mmu-mir-719, mmu-mir-721, mmu-mir-7212, mmu-mir-7219, mmu-mir-7225, mmu-mir-7227, mmu-mir-7236, mmu-mir-7237, mmu-mir-744, mmu-mir-7578, mmu-mir-761, mmu-mir-762, mmu-mir-7646, mmu-mir-7647, mmu-mir-7648, mmu-mir-7650, mmu-mir-7652, mmu-mir-7653, mmu-mir-7654, mmu-mir-7655,
mmu-mir-7658, mmu-mir-7659, mmu-mir-7661, mmu-mir-7663, mmu-mir-7664, mmu-mir-7665, mmu-mir-7666, mmu-mir-7667, mmu-mir-7668, mmu-mir-7669, mmu-mir-7670, mmu-mir-7671, mmu-mir-7672, mmu-mir-7674, mmu-mir-7675, mmu-mir-7679, mmu-mir-7682, mmu-mir-7a-1, mmu-mir-7b, mmu-mir-8090, mmu-mir-8092, mmu-mir-8093, mmu-mir-8094, mmu-mir-8095, mmu-mir-8096,
mmu-mir-8097, mmu-mir-8098, mmu-mir-8101, mmu-mir-8102, mmu-mir-8105, mmu-mir-8106, mmu-mir-8111, mmu-mir-8112, mmu-mir-8114, mmu-mir-8115, mmu-mir-8116, mmu-mir-8118, mmu-mir-8120, mmu-mir-872, mmu-mir-877, mmu-mir-92a-1, mmu-mir-92b, mmu-mir-93, mmu-mir-935, mmu-mir-9718, mmu-mir-9769, mmu-mir-98, mmu-mir-99b

microRNA set: Creb1
